# GMP salvage

Organism: Nakaseomyces glabratus CBS 138
Source: Gene Ontology annotations
Aspect: biological process
Evidence codes: IEA electronic annotation

Any process which produces guanosine monophosphate from derivatives of it, without de novo synthesis.

Genes annotated directly (1):
- CAGL0M00484g: acts upstream of or within, IEA

Identifier: GO:0032263
Parent terms: is a GMP biosynthetic process; is a purine ribonucleotide salvage
